Organism: Homo sapiens
Source: Harmonizome dataset DISEASES Text-mining Gene-Disease Association Evidence Scores
Set type: disease
Association: gene-disease associations from automated text-mining of biomedical literature
Measurement: association by text-mining

Genes (663):
HARS1, PIK3C2A, AARS1, TARS2, HTR3A, TRIM21, CD4, TAC1, CRP, TRIM24, SNRNP70, TARS1, RO60, HSPG2, HLA-B, MB, TNFRSF1B, TNF, SIK1, NARS1, PRF1, HLA-DQA1, GNE, POMC, CD68,
MUC1, NCAM1, NT5C1A, IGF1, NPS, COMT, GOT1, GARS1, HLA-DRB1, PSMB8, TIA1, TRIM33, TMEM11, GOT2, LHB, TSKU, CD79A, IL1B, GZMB, APP, ICAM1, DMD, SRP54, CKM, MSTN,
IL6, CAPN3, HMGCR, IFIH1, TRIM55, MX1, IL1A, CCL2, HLA-C, DDX46, CRH, LAMP3, TTN, KCNA4, IL1RN, ICOSLG, IL2, ALPG, ALPP, GNB1, ALPL, BTNL2, CXCL10, FBLL1, CXCR3,
TNFSF13B, IL17A, OR2M3, SERPINA1, IARS1, VCP, CHD4, QARS, CD163, TNNT2, HLA-DRB3, CIDEC, CRYAB, TLR3, PABPN1, ISG15, CXCL9, VCAM1, ZNF354B, FTL, FTH1, IL2RA, COMP, MYH2, CALCA,
CCL21, CCL19, MYOD1, PAX7, HMGB1, VWF, RBKS, MORC3, NPY, PRTN3, HLA-DMA, CHST11, CNBP, NBR1, TACR1, PSMA4, KARS1, RNF5, NAA60, INS, DYSF, INSL6, SYT7, SLC6A4, S100A9,
MRPL49, C9, PMS1, CMAS, CLEC4C, CD19, APOE, FST, SARDH, SRP72, SMUG1, SMARCA4, ANKRD2, SST, CENPB, ZFTRAF1, HLA-A, DDX60, HLA-DQA2, F8, IFNA1, ACP3, MGAM, SMARCA2, CCL4,
PHB2, GTF2F1, FRY, IFNB1, MMP3, CCR3, SKIC8, CKB, CCL3, TLR4, OPRM1, ASB9, C4A, SFTPD, CAMP, LILRP1, SELE, NGF, AMPD1, ALB, HLA-DPB1, BDNF, PGAM1, ANGPTL2, HSPB3,
CKMT1A, LEP, NOTCH1, CKMT2, CD5, IL15, STAT1, FMR1, BACE2, PTH, CYCS, FLT3LG, VASN, TSC22D3, PSMB10, KRT34, TARDBP, DNAH8, TCN2, MPO, SAE1, CKMT1B, ETFDH, CD276, TGFB1,
EMD, C1D, RNASEH2A, NDUFB8, ITGAM, C3, COIL, B3GAT1, BGLAP, HBA2, CXCR5, PNLIP, SEPHS1, AGPAT2, CXCL11, UBA2, LAMA2, HSPD1, ZBTB14, CS, EDC3, HSP90AA1, BSCL2, DDX24, PLCL1,
TRIM71, ARHGDIB, HOXC11, TNNI3, HERC5, LYZ, LMNA, HLA-E, DMBX1, TOP1, UTRN, PDXP, FOXP3, CAVIN1, TNC, TNFRSF1A, MAPT, CHSY1, SKIC2, DDX19B, CD7, SLC25A30, CD80, ZFAT, CD1C,
PPIG, MYBPC1, SRRM1, CCL8, KIF4A, EEF1A1, STX17, PLIN1, P2RX3, CYP2D7, SPP1, CXCL13, CXCL8, IFIT1, STAT4, CYP2D6, METAP2, EPB41L1, BPGM, RPL14, PGAM2, TOMM34, FKRP, MYT1L, PTPN7,
SNRPD1, THBS1, CCL18, IL22RA2, TRPV1, THBD, SPAG5, CAND1, CELF4, GGT1, CCL16, BACE1, HTR3B, RMI2, IFNG, ELP2, PRSS21, MRAP, FUS, IRF7, CD59, MLLT1, RYR1, CCL20, CST7,
CYP2C9, SPTB, SSNA1, ARHGEF1, HSPA14, S100A8, AMPD3, ACTB, GATA2, MMP13, GCNA, CACNA1F, SPARC, ANKS1A, CNR1, SELL, TRH, LILRB1, PSIP1, BLK, CTSS, PRRC2A, FBXO32, TNMD, ELP1,
LAMA4, CAT, MYH6, HOXD4, CCR5, MAOA, SULT2A1, CX3CL1, IFIT3, HLA-DQB3, PLXND1, ACTG1, MYD88, CFL1, ORM2, MYDGF, PRNP, CCL17, SPSB1, TK2, COG2, ASIC3, IL18, CD34, HYLS1,
TAAR1, FOS, RUVBL1, CHD3, GCH1, GHRH, CA2, CROCC, RGMA, HOXD3, CKLF, MYH1, MAF, CDK5, IL5, NR3C1, ACVR1C, SH3BP5, USP6, ASPSCR1, TLR7, CD40, TNFRSF12A, B2M, CD83,
TLR9, PRL, CPLX1, SUCLG2, SPAG1, PREP, NAV1, H2AC20, HDAC11, RNASE2, ELANE, IL12B, CTSK, PDIA3, LIPC, ZMPSTE24, HOXB1, RECQL5, SRMS, ADAM19, IBSP, CDC27, SEPTIN1, SYNM, EMX2,
TLR2, KAT8, ILF3, TRIM25, MAPK14, STX11, HECA, PRG4, ALX4, MAG, TGM2, MN1, HOPX, GAP43, MED28, INA, PART1, AKT2, KNTC1, PEPD, MRS2, VAPA, GPT, AMD1, ITGAX,
TRAF6, PPP3R1, ACVR1, CD1B, FOXC2, ANO5, BMP4, ATG5, NMS, NONO, MIR133B, CFP, MDM2, MSX2, HSPA9, PPT1, SP7, DCN, CDK4, MCAM, PITX2, CXCL12, DAXX, CTNNBIP1, ARPP21,
CSN1S1, CREG1, THBS4, SMARCA5, PRELP, TRIM63, HSPB2, TXNDC9, COL10A1, AKR1D1, ABCB6, GSN, SERPINF2, MEPE, CFAP410, SYNE1, SEBOX, PHF1, MLF1, UBB, C11orf40, LGALS9, NRCAM, SLC32A1, CD86,
WNT5B, NID2, RTN1, FSTL3, HGS, RRAS2, GHRL, TPH1, IRS1, FICD, CTSD, AHSG, MATK, LGALS1, NRXN3, PLAUR, IFNGR2, SLC6A3, TARP, TNFRSF8, ENO2, PABPC1, GRIN2D, PNOC, PTGS1,
GPR135, CTLA4, LAMP2, TGM1, DYNLT1, NCBP1, TTR, LPL, SQSTM1, TKT, CILK1, MMP1, DUSP1, TRIM28, PTPRC, WDHD1, PSEN1, TOLLIP, AMT, BTLA, RUNX2, STN1, MGP, SIGIRR, SNAP25,
COX4I1, SLC6A6, HMGB3, CYREN, FCER1A, ALK, IGFBP3, ADAM8, ANGPTL4, TNFRSF21, GBP1, PDLIM7, CR1, TOMM40, AGL, FAM167A, RPA2, CD58, CDIPT, YIPF1, CD2, CXCL3, CENPC, CAST, CD180,
PTPN1, IDH3G, GEMIN4, CCR2, DRD4, ATG12, FLOT1, IGLV5-52, ADAMTS4, S100A12, CYP1A2, BANF1, SERPINA6, IDH3A, FBXW2, GNAQ, KMO, FSTL1, DNASE1L3, HSF4, IL21, FBN1, FRZB, P2RX4, POLB,
CCR1, CD69, CD63, AADACL3, MYOT, POMP, IFNL2, CCL23, PRKG1, DDX20, IDH3B, CHMP2B, CAV1, MEFV, CD274, ABCC6, MUC5B, SCN9A, ASRGL1, DCD, NDUFS4, INSR, TNKS2, PRKCA, KRT18,
CD244, AOC2, TREX1, ELAVL2, MIB1, ADAM9, PRKDC, LSP1, WDFY2, MAP4, KCNK2, AJAP1, NR3C2, USP18, CD207, ACAN, DUSP6, ISG20, MRC1, GNLY, SCG2, ANGPTL3, TNFRSF11B, CD40LG, ADAM12,
FGF1, HNRNPK, VPREB1, ICAM2, SCN10A, CCR7, DSG3, WRAP73, HSPB8, TALDO1, PEG3, RBMS1, SUMF2, NBL1, BCL2, ACAA1, RACK1, UBA52, OR10T2, GRIA4, CD226, NT5E, POMT1, GPX1, RETN,
APLP1, C1S, PTHLH, AZGP1, ADAM10, FOXL2, TGFB2, GAL, CD22, HBA1, NELFCD, RIGI, MLANA

Gene set: myositis
An inflammatory process affecting the skeletal muscles. Causes include infections, injuries, and autoimmune disorders.. Inflammation of a muscle or muscle tissue. (Experimental Factor Ontology, EFO_0000783)
